Structure: rhombomere 7 lateral wall
Species: Mus musculus
Database: Alliance of Genome Resources curated wild-type expression
Identifier: EMAPA:16506
Parent terms: is a rhombomere lateral wall; part of rhombomere 7
Child terms with annotated genes: rhombomere 7 ventricular layer (3); rhombomere 7 mantle layer (3)
Aspect: anatomical structure

Genes expressed here (1):
- Celsr2 (cadherin, EGF LAG seven-pass G-type receptor 2): (TS15, RNA in situ) PMID:11677057

Further genes annotated to more specific terms (5):
- Tlx3 (T cell leukemia, homeobox 3)
- Phox2b (paired-like homeobox 2b)
- Isl1 (ISL1 transcription factor, LIM/homeodomain)
- Nkx6-1 (NK6 homeobox 1)
- Lmx1b (LIM homeobox transcription factor 1 beta)
